Organism: Arabidopsis thaliana
Source: Gene Ontology annotations
Aspect: biological process
Evidence codes: IEA electronic annotation; IMP mutant phenotype

Genes annotated directly (4):
- AT5G39770 (Restriction endonuclease, type II-like superfamily protein): involved in, IEA
- MSH4 (MUTS-like protein 4): involved in, IEA
- MUS81 (Restriction endonuclease, type II-like superfamily protein): involved in, IEA
- UVI4-LIKE (UV-B-insensitive 4-like protein): involved in, IMP PMID:22844260

Further genes annotated to more specific terms (66):
- AHP2
- ASY1 (DNA-binding HORMA family protein)
- ASY2 (DNA-binding HORMA family protein)
- ASY3 (asynaptic protein)
- AT1G12790 (DNA ligase-like protein)
- AT1G20720 (RAD3-like DNA-binding helicase protein)
- AT1G20750 (RAD3-like DNA-binding helicase protein)
- AT1G33500 (tropomyosin)
- AT1G48360 (zinc ion binding/nucleic acid binding/hydrolase)
- AT1G60460 (uncharacterized protein)
- AT1G78790 (centromere protein X)
- AT2G33640 (DHHC-type zinc finger family protein)
- AT2G33793 (DNA ligase-like protein)
- AT3G28370 (spindle assembly checkpoint component)
- AT3G60310 (acyl-CoA synthetase family protein)
- AT3G63480 (ATP binding microtubule motor family protein)
- AT4G14970 (fanconi anemia group D2 protein)
- AT4G18490 (uncharacterized protein)
- AT4G24710 (pachytene checkpoint-like protein)
- AT4G29560 (fanconi anemia group E protein FANCE protein)
- AT5G23610 (DYAD protein)
- AT5G50930 (Histone superfamily protein)
- AT5G65740 (zinc ion binding protein)
- ATM (Serine/Threonine-kinase ATM-like protein)
- ATMND1 (Mnd1 family protein)
- ATSPO11-1 (Spo11/DNA topoisomerase VI, subunit A protein)
- AtSPO22 (Tetratricopeptide repeat (TPR)-like superfamily protein)
- AXR1 (NAD(P)-binding Rossmann-fold superfamily protein)
- DMC1 (DNA repair (Rad51) family protein)
- EMB25 (DEAD/DEAH box helicase)
- EME1A (essential meiotic endonuclease 1A)
- EME1B (essential meiotic endonuclease 1B)
- HEI10 (RING/U-box superfamily protein)
- MLH3 (MUTL protein homolog 3)
- MPS1 (multipolar spindle 1)
- MSH5 (MUTS-homologue 5)
- NBS1 (nijmegen breakage syndrome 1)
- PHS1
- PPX1 (protein phosphatase X 1)
- PPX2 (protein phosphatase X 2)
- PRD1 (putative recombination initiation defect 1)
- PRD3 (putative recombination initiation defects 3)
- RAD51 (RAS associated with diabetes protein 51)
- RAD51C (RAS associated with diabetes protein 51C)
- RAD51D (DNA repair RAD51-like protein)
- RAD54 (DNA repair/recombination protein)
- RBR1 (retinoblastoma-related 1)
- RCK (DNA helicase ROCK-N-ROLLERS)
- RFC1 (replication factor C1)
- RHL2 (Spo11/DNA topoisomerase VI, subunit A protein)
- RMI1 (recQ-mediated instability protein (DUF1767))
- RPA1A (replication protein A 1A)
- SCC3 (sister-chromatid cohesion protein 3)
- SDS (Cyclin family protein)
- SHOC1 (shortage in chiasmata 1)
- SPO11-2 (sporulation 11-2)
- SUN1 (SAD1/UNC-84 domain protein 1)
- SUN2 (SAD1/UNC-84 domain protein 2)
- SWI1 (SWITCH1)
- SYN1 (Rad21/Rec8-like family protein)
- TOP3A (topoisomerase 3alpha)
- TOPII (topoisomerase II)
- UVH1 (Restriction endonuclease, type II-like superfamily protein)
- XRCC2 (homolog of X-ray repair cross complementing 2 (XRCC2))
- ZYP1a (Myosin heavy chain-related protein)
- ZYP1b (Myosin heavy chain-related protein)

GO term: meiosis I
The first meiotic nuclear division in which homologous chromosomes are paired and segregated from each other, producing two haploid daughter nuclei.
Identifier: GO:0007127
Synonyms: meiosis I nuclear division
Parent terms: is a meiosis I cell cycle process; is a meiotic nuclear division
Child terms with annotated genes: reciprocal meiotic recombination (55); male meiosis I (1); homologous chromosome segregation (35)
